GO term: mitochondrial matrix
Species: Nakaseomyces glabratus CBS 138
Database: Gene Ontology annotations
Description: The gel-like material, with considerable fine structure, that lies in the matrix space, or lumen, of a mitochondrion. It contains the enzymes of the tricarboxylic acid cycle and, in some organisms, the enzymes concerned with fatty acid oxidation.
Identifier: GO:0005759
Synonyms: mitochondrial lumen
Parent terms: is a intracellular organelle lumen; part of mitochondrion
Child terms with annotated genes: gamma DNA polymerase complex (1); mitochondrial ribosome (4); mitochondrial nucleoid (1)
Aspect: cellular component
Evidence codes: IDA direct assay; IEA electronic annotation; IGI genetic interaction; ISM sequence model

Genes annotated directly (5):
- CAGL0A01980g: located in, IEA
- BAT2 (branched-chain-amino-acid transaminase BAT2): located in, IEA
- HSP60 (chaperone ATPase HSP60): located in, IEA
- CAGL0E04356g: located in, IDA PMID:25479837
- CCA1 (tRNA adenylyltransferase): located in, IGI with SGD:S000000970 PMID:12478587; ISM PMID:12478587

Further genes annotated to more specific terms (6):
CAGL0E05324g, CAGL0M00198g, LSU, MRPL4, SSU, VAR1
